# Anterior olfactory nucleus, posteroventral part

Organism: Mus musculus
Source: Enrichr library Allen Brain Atlas
Set type: genes expressed above or below the brain average in a brain structure
Resource: http://www.brain-map.org/

Up-regulated or higher (301):
Map3k10, Xirp2, Ptp4a1, Cdh10, Entpd1, Hs3st1, Htr2a, Rtn4, Plekha2, Spata6, Xkr4, Cdc25c, Coq10b, Ptgr1, Cinp, Nr3c2, Rrad, Lipt1, Neu2, Ybx1, Slc9a9, Rabepk, Polk, Cnih2, Rnasel,
Inca1, Mrpl51, Igsf21, Rarb, Plp2, Inhba, Ptges, Fkbp3, Samd4b, Ncor1, COMMD3-BMI1, Ankar, Lsm14a, Cimap1c, Nav1, Ptn, Hcrtr2, Nmt2, Top1, Lmcd1, Xpc, Pan3, Spats1, Bbs10, Fam3c,
Tmem40, Scml4, Eid2b, Lgr6, Dnajc24, Phf2, Ttl, Pafah2, Ndst4, Gusb, Gadd45g, Trim42, B3gat1, S1pr3, Zfp513, Gp1bb, Nhp2, Adamts18, Plaur, Sptlc1, Sp8, Noc2l, Pbx3, Klhl14, Tbx6,
Ahsg, Septin1, Ccn3, Lrrc63, Ap2m1, Col6a1, Ociad2, Slc22a1, Peli1, Nab1, Gpank1, Cdc42se1, Ccdc81, Gdpd3, Mas1, Wnt7b, Crnkl1, Ppfibp1, Cep63, Per1, Mfsd2b, Cnga1, Cwh43, Zfp41, Rbm17,
Gmpr, Farp1, Abca13, Bcl11a, Usp21, Spata16, Zscan12, Cpne8, Pde6b, ZNF839, Crtac1, Thop1, Pnmt, C19ORF68, Phyhipl, Trim39, Btbd3, Negr1, Slc60a1, Ipo13, Nfia, Trex1, ZNF362, Cdk18, Vstm2b,
Nr4a1, Azin1, Dner, Zfr, Nphp1, Zfp276, Phka1, Robo2, Nectin1, Dusp7, Scn10a, TNFRSF10A, Cxcr4, Eomes, Cgref1, Gtf2h1, Snx20, Vipr2, Eps8l1, Kazn, MGC50722, Sebox, Pde7b, C15ORF52, Stk11ip,
Gcnt1, Dnajb11, Crisp2, Ccn2, Spry2, Cryba4, Gata2, Parp3, Cbx5, Emid1, Nr2c1, Hs3st2, C15ORF57, KIAA1462, Fbxo34, Slitrk4, Pcmtd1, Fosl2, Hspb3, Kank3, Itgav, Kif18a, Fis1, C16ORF62, Cnr1,
Acbd4, Dcun1d4, Melk, Galnt4, C1ORF234, Rasal2, Rad17, Sack1b, Cpb2, C12ORF50, Tmeff1, Ppp1r7, Mcph1, Scn4a, Rala, Fgf8, Cd1d1, Fbxl6, Cntn5, St3gal1, Chd1l, C1qtnf4, C1ORF177, Tpbg, Ppp2ca,
Sntg2, Bub1b, Gp1ba, Crisp1, Atrx, Slfn5, Ccn1, Arhgef7, Spata13, Tmbim4, Nr0b1, Lratd1, Ptprg, Trps1, Tsc2, Polr3d, Oxtr, C1qtnf6, Sla, Bard1, Ccdc154, Pcsk5, Bpifa1, Pou3f4, Alox15,
Prcc, Plin1, Ust, Prss23, Fjx1, Otol1, Lsm3, Fam163b, Pum1, Gria3, Speg, Gask1b, Gprin3, Ltbr, Tmtc2, Gng7, Zfp346, Ptgs1, Gmnn, Sorcs3, Pid1, Hnmt, Arf3, C1ORF174, Sox4,
Dpys, Vamp2, Drd2, Fat3, Ivns1abp, Dolpp1, Trim55, Rexo1, Lsm10, Zfp661, Rab22a, Pde4a, Ptp4a3, Bpifb1, Mphosph9, Ntm, C17ORF70, Rasa2, Msl3, Dnmbp, Ppp1r3c, Stk40, Slc25a22, Actr2, Pdgfc,
Hivep3, Mcm3ap, Msx2, Ntf5, Alppl2, Gng4, Ppm1l, Nab2, Zbtb40, Palm3, Egln2, Zfp90, Txndc17, Sertad4, Mn1, Abhd16a, Zfyve1, Dpy19l1, Gtf3c6, Rbak, Adamts9, Nvl, Tmtc3, Abcc12, Mmp7,
Slpi

Down-regulated or lower (300):
Notum, Orc3, Ift70b, Or2b11, Akr7a5, Ampd2, Lax1, Ccbe1, Slc35e4, Cldn14, Nubpl, Eci1, Socs4, Dennd1b, Clic6, Lmtk3, Jag1, Srpra, CYP4A22, Cfi, Ggct, Ryk, UTP14C, Lrrcc1, Ptprcap,
Gjb6, Gfral, Aldoc, Cog5, Krt27, Crybb2, Cxcr1, Gpld1, C16ORF70, Pepd, S100a3, Nuak2, Plce1, Spink8, Aldh4a1, Tax1bp3, Dock11, Arhgap17, Grb10, Slc17a3, Fbxw8, Mill2, Wnt9a, Cdhr2, Efcab9,
Yars1, Cep72, Pfkfb1, Parva, Spmip8, Crygn, Hmx3, Spn, Ak3, Pacrg, Fgf20, Chst8, Smtnl2, Znhit6, Fbxo10, Tspan4, Foxo4, Ubxn11, Rgs17, Mpp4, Ptgis, Tmed6, Zswim2, Parp4, Gys2,
ZNF566, Ovgp1, Fundc1, Tmem71, Adgrv1, Chchd4, Dcst1, Arhgef40, Otx2, Stbd1, Gpn1, Pudp, Syt4, Ccdc82, Hdac1, Prodh2, Cstb, Tshz2, Or9q1, Ankfn1, Kcnj16, Adipor2, Gtf2h4, Plcd1, Rras,
DUSP13, Crygs, CYP4F2, Hoxd8, Rimklb, Mavs, Prox1, Mtss1, Prrg4, Unc5cl, Fmo4, Tbc1d7, Rdm1, Pcnx3, Rhbg, Tmem208, Tas1r1, Scn9a, OR1S1, Col4a5, Sntn, Rgn, Plcb4, Hgd, Ccdc78,
Adamtsl4, Lyrm1, Eci2, Otop3, Wfdc1, Fanci, Cep55, Ndufa1, Hemk1, Zcwpw1, Cnot2, C17ORF53, Ccdc61, Nrf1, Ctsc, Slc39a9, Snx22, Ets1, Slc29a4, Ppox, Chchd5, Cd55, Suox, Dio1, C9ORF117,
Fbxl13, Or11h6, Ucp3, Il20, Zdhhc3, Acrv1, Pcdha2, Slc1a6, Ofd1, Dmrtb1, Spint2, Rcan3, Or51e1, Pcdh7, Pkd2l1, Zbtb8os, Pax7, C5ar1, Mrpl35, Lipn, Apeh, Crygc, OR7C1, CLEC18B, Cd83,
Slc7a13, Zfp609, Pars2, Styk1, Lamtor2, Flnb, Stard10, Cubn, Itih3, Pdilt, Txlna, Vwf, Glp1r, Birc7, Cables1, Dgkq, Fam234a, Rnf19b, C17ORF67, BOD1L1, Poglut1, Tmem52, Bcam, Matn3, Cd207,
Sin3a, Myl9, Zfp512, Pcdhb2, Prr23a1, LOC100652824, A1bg, Glud1, Edem2, Zbbx, Tsku, Emb, Naa50, Slc38a12, Zfp521, C1ORF228, Hjurp, Lat, Trmt112, Fam149a, Yipf2, Chpf, REG1B, Dnali1, Rnaseh1,
Tead1, Tspo, Il12a, Ankmy1, Gpr108, Asb1, As3mt, Slc22a4, Klhdc10, Rab38, Aebp1, Pappa2, KIAA1522, Kcnmb2, Plg, Mrgpre, Mtbp, Atp9b, Ift46, Nhs, Tmem41a, Chlsn, Blm, Snx31, Rpl27,
Rcl1, Exosc4, Ndst2, ZNF665, Ghsr, Prss41, Igfals, OR7A17, Tmem229a, Prelp, Coq3, AIM1, Etfrf1, C11ORF74, Adgrg4, Acbd3, Il1r1, Tmprss11e, Slc5a6, Plin5, Chrna1, Mrpl9, Hoxc11, Wnt2b, Tpcn1,
LOC730159, Plxnc1, Stat5a, Eml3, Pdcd2, Clcn5, Tdp2, Gpam, Gabrq, Qrfpr, Rnf152, Mafk, Carmil3, Adcy7, Prkaa1, Ace, Il6st, Wwp2, Pak4, Zfhx3, Mrap2, Ino80d, Vat1l, Tns2, Sgcg
